GO term: deadenylation-dependent decapping of nuclear-transcribed mRNA
Species: Xenopus tropicalis
Database: Gene Ontology annotations
Description: Cleavage of the 5'-cap of a nuclear mRNA triggered by shortening of the poly(A) tail to below a minimum functional length.
Identifier: GO:0000290
Synonyms: deadenylation-dependent decapping of nuclear mRNA; deadenylylation-dependent decapping
Parent terms: is a nuclear-transcribed mRNA catabolic process; is a mRNA methylguanosine-cap decapping; part of nuclear-transcribed mRNA catabolic process, deadenylation-dependent decay
Aspect: biological process
Evidence codes: IBA biological aspect of ancestor; IEA electronic annotation

Genes annotated directly (2):
- patl1 (protein associated with topoisomerase II homolog 1): acts upstream of or within, IEA
- lsm1 (LSM1 homolog, mRNA degradation associated): involved in, IBA

Genes annotated directly: acts upstream of or within, IEA | involved in, IBA (5):
patl2, dcp2, dcp1b, dcps, dcp1a
